Organism: Homo sapiens
Source: Harmonizome dataset Reactome Pathways 2024
Set type: pathway
Association: protein-pathway associations from curated pathways
Measurement: association by literature curation

Genes (66):
- FOXO3 (forkhead box O3)
- RETN (resistin)
- BTG1 (BTG anti-proliferation factor 1)
- SFN (stratifin)
- G6PC1 (glucose-6-phosphatase catalytic subunit 1)
- SMAD4 (SMAD family member 4)
- BCL2L11 (BCL2 like 11)
- NFYA (nuclear transcription factor Y subunit alpha)
- AKT3 (AKT serine/threonine kinase 3)
- ATXN3 (ataxin 3)
- SREBF1 (sterol regulatory element binding transcription factor 1)
- SMAD2 (SMAD family member 2)
- YWHAZ (tyrosine 3-monooxygenase/tryptophan 5-monooxygenase activation protein zeta)
- FOXO4 (forkhead box O4)
- CITED2 (Cbp/p300 interacting transactivator with ED-rich tail 2)
- PINK1 (PTEN induced kinase 1)
- PPARGC1A (PPARG coactivator 1 alpha)
- STK11 (serine/threonine kinase 11)
- HDAC2 (histone deacetylase 2)
- PCBP4 (poly(rC) binding protein 4)
- NFYC (nuclear transcription factor Y subunit gamma)
- ABCA6 (ATP binding cassette subfamily A member 6)
- AKT1 (AKT serine/threonine kinase 1)
- KAT2B (lysine acetyltransferase 2B)
- NR3C1 (nuclear receptor subfamily 3 group C member 1)
- POMC (proopiomelanocortin)
- KLF4 (KLF transcription factor 4)
- DDIT3 (DNA damage inducible transcript 3)
- IGFBP1 (insulin like growth factor binding protein 1)
- TXN (thioredoxin)
- NFYB (nuclear transcription factor Y subunit beta)
- CCNG2 (cyclin G2)
- PCK1 (phosphoenolpyruvate carboxykinase 1)
- BBC3 (BCL2 binding component 3)
- GADD45A (growth arrest and DNA damage inducible alpha)
- YWHAQ (tyrosine 3-monooxygenase/tryptophan 5-monooxygenase activation protein theta)
- CDKN1B (cyclin dependent kinase inhibitor 1B)
- CDKN1A (cyclin dependent kinase inhibitor 1A)
- CAV1 (caveolin 1)
- SIRT1 (sirtuin 1)
- TXNIP (thioredoxin interacting protein)
- PLXNA4 (plexin A4)
- SIRT3 (sirtuin 3)
- FOXO6 (forkhead box O6)
- FASLG (Fas ligand)
- HDAC1 (histone deacetylase 1)
- INS (insulin)
- FOXG1 (forkhead box G1)
- TRIM63 (tripartite motif containing 63)
- AGRP (agouti related neuropeptide)
- MSTN (myostatin)
- CAT (catalase)
- FBXO32 (F-box protein 32)
- EP300 (EP300 lysine acetyltransferase)
- SOD2 (superoxide dismutase 2)
- YWHAG (tyrosine 3-monooxygenase/tryptophan 5-monooxygenase activation protein gamma)
- CREBBP (CREB binding lysine acetyltransferase)
- FOXO1 (forkhead box O1)
- NPY (neuropeptide Y)
- AKT2 (AKT serine/threonine kinase 2)
- RBL2 (RB transcriptional corepressor like 2)
- SIN3A (SIN3 transcription regulator family member A)
- BCL6 (BCL6 transcription repressor)
- GCK (glucokinase)
- YWHAB (tyrosine 3-monooxygenase/tryptophan 5-monooxygenase activation protein beta)
- SMAD3 (SMAD family member 3)

Gene set: FOXO-mediated transcription
Link: https://reactome.org/PathwayBrowser/#/R-HSA-9614085
